hsa-miR-3163
Homo sapiens, Harmonizome dataset TargetScan Predicted Nonconserved microRNA Targets

Link: http://www.targetscan.org/cgi-bin/targetscan/vert_70/targetscan.cgi?mirg=hsa-miR-3163
Set type: microRNA
Association: target gene-microRNA associations predicted using nonconserved miRNA seed sequences
Measurement: association by computational motif search

Genes (1264):
ZNF655, CFAP418, LSM6, LHX9, HOXA3, ABCB1, ZNF273, IFNB1, PCDHGA7, ZNF626, WDR49, TLL2, NUDT16, TRAPPC13, CMC1, IGFBP3, EDIL3, ACTR10, RAPGEF4, TBCA, MMD, MED23, TRPM3, BCAS4, FCAR,
CCNY, MOSMO, ABCC1, RPGR, TTPA, ETNK1, UBE2U, BIRC6, HAUS6, PLXNB3, TSEN15, DRAM2, KCNJ8, TMEM244, TRIM10, PTX3, SLC66A1LP, LRRC8D, ABCC2, COL4A3, TMPRSS11B, PIGK, CETN3, GPALPP1, ZNF430,
PTPRB, TFPI, NXPE3, EDAR, ERI2, IL2, TMEM38B, RNF103, RSL24D1, SOCS4, ZNF121, DNAL1, ZNF680, ABCC11, FAM220A, OR51E2, OPRM1, SELE, ANKFY1, IL18RAP, ELP4, CSNK1A1L, GOLGA6L6, C4orf36, ANKDD1A,
ANAPC4, ZNF493, FANCM, DMRT2, ARL6, RNASEH2A, C6orf136, PSMG2, CHSY3, MAGOH, MUC13, PHF2, ENTPD3, GART, FJX1, RAD51AP1, PLAA, MYO3B, LEO1, PKD2, AASDH, DTWD2, TRDMT1, LYSMD3, ZNF479,
TMEM59, PDGFRL, C1RL, POU3F1, KCNJ16, IGSF11, CD84, SLC28A1, CD302, PGM2, ALKAL1, ALG13, ERAP1, LOC389831, MYOZ2, MARVELD2, SENP7, SPTB, CFLAR, TRNT1, MICAL2, ATOH7, IDUA, JKAMP, LY75-CD302,
OCSTAMP, BET1, SDF2, ACTBL2, PIBF1, LBR, SCNN1G, FDX1, CD164, NR1H4, RNF212, TGOLN2, FRG2, PIGM, GTF2H2C_2, MTCL3, ZNF90, ZDHHC17, PPP2R5E, PTPRC, WDR33, PCDHB15, SNX20, GOLGA6L1, STYK1,
PPIL3, CCDC91, B4GALT6, ZNF28, PRR16, C6orf118, NAIP, CSN2, SEPTIN11, CD70, OR5M3, ZMYM5, APOBEC3H, ESCO2, NIN, GBP4, ANKS1B, ADSS2, KLHDC1, TMEM252, MARK2, TPD52L3, ARCN1, TLE5, PNO1,
TDP2, KBTBD2, ZNF595, FBXO43, KIAA1210, RMDN1, BMS1, DSE, CCL11, TECPR2, SNAPC3, ATAD5, F2RL1, ZNF624, RABIF, STK38L, CXCR2, ZNF709, SECISBP2L, BRD9, DFFB, MTO1, RIOX2, DNAI4, DAZAP2,
CEP170, GALNT13, RBM12B, GEMIN2, TCF12, NUDT21, MICU2, MDN1, MMRN1, ATG4C, TTC9, PCGF6, PFDN4, HEXA, LRRC2, AQR, NIP7, TMEM171, CCL2, IQCH, PCDHB6, GLUD1, PLIN1, NEK1, NETO1,
SLC5A8, STK17B, AGTR1, HNF4G, SPDYE3, CTBS, PCDHA9, CCDC18, IRF9, VIRMA, PDE9A, ZSWIM6, ARHGAP5, LACTB2, FAP, ZNF254, C1QTNF9, CCR3, PSMC3IP, CEP135, CREBRF, RNF182, LAMA1, TRIOBP, ASB3,
ACSL6, GIPR, AK7, MDC1, APH1B, CEP162, PDK3, LRIF1, EPB41L5, LRRN1, ATP7B, RIMKLB, CALU, AGMO, LRAT, CISH, GPR65, PRUNE2, SI, PROS1, GLRB, DMRTA1, MAPKAPK5, CAPZA2, TAS2R20,
MUC17, SNAPC1, DIAPH3, ERCC8, ZNF621, TIGD6, UBE3C, DLL1, GPR12, TMEM161B, TRAPPC11, RFX3, BRD4, WASHC4, MORC1, RBIS, RNF19A, HHIP, C5orf15, CREM, PTGDR, GDPD1, PARG, NRBP2, PPEF2,
PAFAH1B2, WBP2NL, GLRX, BRI3, NCKAP5, TMPRSS12, LRIG3, ST18, SLCO1C1, POLH, ZNF567, EXOC1, CENPQ, EIF1AX, CHD1, ACTR6, STC1, CSNK1E, RPS6KA6, ZNF614, ZBED11, HAS1, FRA10AC1, HECTD2, ASPH,
SNX6, SLC30A5, SLC25A40, LAMC1, SNX9, GLUD2, CCDC190, NEXN, RLIG1, CISD2, NEMP1, TBX22, FPR3, SPDYE6, SPDYE1, PCDHB10, SMARCA5, SUMO1, EEF2K, STXBP3, AWAT1, CCDC126, NR0B1, C7orf57, MPPED2,
EOGT, UNC80, TRMT11, ANAPC10, MRPS35, KAT6A, USP43, ATG5, ZMYM4, FRG2C, PDS5A, GPR37, ZNF527, KRABD5, SFTA3, PLA2G5, ADAM18, OR2C3, TSPAN19, TMUB2, EEIG2, NFYA, GTF2H2, AFF4, CNBP,
MORN4, GFM2, ABCB5, LRP2, TWSG1, ZNF146, MAPK6, CLDND1, MBP, ZNF781, TBC1D14, QNG1, TRAPPC10, UTP3, CT55, KERA, SEH1L, H2AX, ZMYND11, PACRGL, RUFY2, ESCO1, ANKRD31, SP100, SLITRK6,
PIK3C2G, LACTB, CLCA4, LAMP3, AGPAT5, GTF2H2C, UBTD2, ZC2HC1A, POFUT1, EIF4EBP2, ISLR2, ADAMTS14, MICB, KRTAP4-3, RNASEL, CCDC82, CCDC80, TXNDC16, SH3GL3, TSNAX, FNDC3A, UTP6, GALR1, B3GNT2, ZC3H7A,
CX3CR1, DPPA3, TMEM74, RPL26L1, CTNNAL1, ZNF793, ZNF799, ARSJ, NR2C1, FABP7, SLBP, NRAS, CCNB1, SEC23A, IDH1, TMEM26, MAL2, AMN1, FAM3D, SPDYE5, TNFSF13B, CCDC14, IRF2, ZSWIM4, HSP90AB1,
TMEM236, CDK1, SLC19A4P, CENPC, SPDYA, ZFP3, HNRNPLL, LAMA4, SH3BP2, IMPG2, ZNF442, ZNF443, APRG1, DPP3, IK, GRAMD2B, KIF13A, HPS3, FAM13C, TMOD3, LPCAT2, LNPEP, SH3KBP1, FKBP1A, NKAIN3,
LAMB4, ASTN2, PCDHAC1, WIF1, IFT46, C8orf34, CFAP20DC, VSNL1, LRRC3, IGSF1, FSHB, VWA3A, PRKD3, SDE2, GCH1, NANOGNB, CYSLTR2, GCOM1, MAMDC2, TIPRL, RBMXL1, PREPL, NEK4, HTR2B, LIG4,
MED30, FAN1, SNTN, ZNF292, LRRC31, AGBL2, ZNF821, GABRG2, RNF145, SLC35E2A, TMEM87A, STEAP1, ZFAND5, MCPH1, LMBRD1, TAS2R13, COQ7, ATMIN, ZNF345, TRDN, MDM4, MGARP, ZSCAN23, B3GALNT2, CA1,
HCRTR2, XKR9, NOL8, STRIP2, DUS3L, USP25, PARP2, TRPS1, RBM11, TMEM14A, SYCP2, ZBTB10, DEPDC1, CREBZF, ANKRD28, SMC3, TAF1L, DHFR, SRGN, ELOVL2, AVPR1A, OPA3, SLC17A1, RSRC1, POU4F1,
POC1B, QPCT, POMT2, MND1, PFN4, NSMCE3, NID1, BTG3, SMIM18, SLC4A5, IGSF3, PTPN20, FSHR, FAM135A, CCNP, KIF16B, DENND1B, DST, ACADSB, DOCK10, PLGRKT, FRAT1, POLR3G, TLL1, CTAGE1,
IL22, BTN2A1, CHMP2B, ZNHIT6, FUS, OMG, LPAR4, MMP3, TMX1, KCNH5, EIF3J, ANXA7, HMMR, POGLUT3, SNX19, HACL1, AP3S1, ZFX, ADAMTS18, KRTAP4-8, CYBRD1, PRDM2, TMEM128, NUDT19, CD69,
USP13, ATF6, PTGER2, CXCL8, NDUFA5, ZNF234, RO60, SLC16A9, OSR2, NF1, TRIM13, N4BP2, SLC26A7, RELL1, GGNBP2, ZDHHC15, SERTAD4, GKAP1, FCGR2A, PIWIL1, AASDHPPT, MRPL35, ARHGAP12, ABCB10, AIMP1,
MYB, TBC1D9, RPS27L, GNB1L, GCA, USP44, IKBIP, USP3, DARS2, UNC5D, KCNA4, SH2D1B, OSTM1, NRP2, LZIC, COL9A1, TF, ITGB1, AICDA, PMAIP1, MSR1, EED, ENO2, EGR3, PCDH10,
ATRX, SNX31, PRMT2, DPM1, WDR47, POU1F1, SYF2, TIGD4, VNN1, TSLP, KLHL2, HSD17B13, RNF112, AMMECR1L, ZSCAN2, PLA2G4D, CMTM6, TMPO, ZXDA, ZBTB1, SLC8A1, KIAA0825, TICAM2, ARL6IP6, KCNH8,
EGLN1, GPR171, WRN, GPD2, TCF4, PRDX3, RDH10, UEVLD, PRSS27, ZNF561, FGF5, ERAP2, DGKI, SLC22A3, MPP7, CYP7A1, IFT80, VSX1, TRUB1, ADAT2, LUM, C1orf146, USP53, CXCL2, UBE2N,
C9orf72, RBMX, FBXO4, MFAP2, ASPA, NOL9, OSBPL3, EDEM1, CCL8, ZNF800, SLC25A46, PDLIM5, ECSCR, THAP2, THAP10, RCL1, SLC26A3, PUS7L, GCLC, ABCC9, ENPP1, AFDN, PEX3, PCDHB16, HMCN1,
NPHP4, UGT2A3, WASHC2C, POLR2B, MSX2, TVP23C, TVP23B, HCN1, CGNL1, ZNF25, TMEM268, SNCA, ARHGEF39, TMED7-TICAM2, SRPX, PICALM, LEKR1, MFSD1, AP1AR, HPS4, ZNF304, SORBS2, MPHOSPH9, MTM1, SERPINB9,
GPC4, RWDD2B, GADD45A, SIRPA, KLK6, RMDN2, GRIN3A, PCDH15, MAPK9, CCDC186, WFDC8, JAK2, REST, SYNM, ZC3H13, SOWAHA, RNFT2, SVIP, KIAA1143, PRR5L, DLG2, TAFA4, MED12L, STAG3L4, SHISA3,
RARRES1, DPH6, IFT57, KIF11, PDE8A, TDRP, SCIN, FGF3, SGCB, DNHD1, REDIC1, TNFSF4, PIKFYVE, LGR4, STX2, CFAP91, HEPACAM2, VPS26A, CA8, SELENOI, NPY5R, LRCH1, AFAP1, KLRD1, BNIP1,
RNF213, KLRC2, PRXL2C, KLHL32, DNAJC6, NRN1, GPR160, RTCA, THUMPD2, NDUFA10, ERBIN, CD44, WASHC2A, SH3PXD2A, POLR2M, ZNF639, PLEKHA5, SPRTN, SEMA3D, TIMM21, SANBR, C21orf91, RAG1, CPEB2, VPS13A,
BRIP1, FKBP14, FAM76A, GPC5, PFN2, RGS1, IFNW1, DCPS, TMEM35B, CCL13, SYAP1, PCDHGA4, PHF6, ARPC5L, SPO11, IER3IP1, RNFT1, ELP1, EVA1A, SELENOP, FYCO1, RFX8, TBK1, KCNC1, DNAJC25,
DDX5, AP4E1, SPTLC1, PSMA5, PXN, WNT5A, ZNF395, MAP3K1, CENPE, UPP2, LUZP2, VCP, LARP7, SAXO6, EBNA1BP2, SLC9C2, SLC39A1, RBM3, ARHGAP11A, SIKE1, ZCCHC3, ST14, NR3C1, SOX2, STAU2,
TUBE1, ZNF436, DTHD1, LTBP1, BBS9, UGT2A2, ANXA10, SCYL3, CDK9, DMXL1, RANBP6, TSPO, CNOT6, GSR, DLC1, PPP2CB, UGT2A1, RTL8B, COMMD2, TAF9B, ZNF227, BZW1, TRPC1, GRAMD1C, TRAPPC6B,
PSMB2, FOXN3, PIMREG, PPT1, PCDH20, SPART, SLC25A32, PCID2, ERO1A, KLC1, TCERG1, PLD6, SFRP2, WAPL, RAB29, PFKP, TMEM50A, TMED7, SULT2A1, ZBTB8A, RMP64, TIGD2, HARS1, PABPC4L, MR1,
RFX7, POC1B-GALNT4, ABHD3, UFM1, ARMCX5, SNRNP48, TFAM, BNIP3L, NDUFAF7, SMIM43, CCNO, LARP1B, CBR4, VPS36, CDC14A, GALNT4, KIF1C, SNX14, PSAT1, CLASP2, FGF2, TDO2, ABCA5, MAP2K1, PTCHD4,
RNF130, CMTR2, POLQ, PARP11, ANKRD34B, ARHGEF10, FBXO5, ASPN, TFB1M, DUSP12, PTGR3, IRAK3, SLC35G3, PCDHB3, FAM177A1, CD1C, CHAMP1, MED28, CLEC12B, NKAPL, GOLGA5, INTS13, PLPP5, CPED1, PTPRO,
IRF8, AASS, CD46, LYSMD1, MEOX2, PTP4A1, CFAP77, FANCF, RASAL1, RGS21, RGS20, OPN3, CFAP52, CNTN5, WNT16, LYPLAL1, PDK1, SNAP91, SELENOF, SLC17A6, GAGE1, TC2N, ASXL1, SLK, FAM204A,
CRCP, FAT1, BCL2L11, RIF1, KATNBL1, CYP4X1, XIRP2, LRRC7, ANKRD54, RBM27, SLC4A7, CDCA7, PRR23B, C2CD4A, SPATA6, ATAD2, BRWD1, DNAJC12, RB1, EFCAB7, TFB2M, CLIC6, CAVIN2, NEK2, HTR2A,
CASS4, BANK1, TMEM154, ARL14, CDO1, ZNF382, ADGRF2P, RPP14, FAM227A, MIS18A, MFN1, NOL11, RALA, RIGI, ZNF407, EFEMP1, TRMT10A, C5orf47, KRTAP4-6, CATSPERT, TCEAL8, TBC1D5, MTNAP1, NT5E, COL15A1,
NUDCD1, MON2, MTAP, SLCO1B1, NT5C2, ZNF230, EML6, ASB14, ZNF106, KCNJ2, CCDC148, EHD4, TSGA10, PRMT3, NEK11, PRR20A, CFL2, WEE1, ME1, MICAL3, HINT3, PRR20B, PRR20C, PRR20D, PRR20E,
FEZ2, SYNJ1, NKX2-2, TMEM9B, GAPVD1, CRLF3, POLR2K, PI4K2A, ANLN, FAS, COG6, C9, FRY, RESF1, RBMS3, CSF2, CYP4F2, CLDN16, BEND2, CCDC170, SLC17A3, ADCY8, ADGRL4, ALDH3A2, GSTA2,
LRRC1, ZNF75D, MAOB, CFAP65, CXADR, PTDSS1, PVR, SH3GLB1, UGT8, SCML2, PHLDA2, CTCFL, NSUN3, ZNF365, MATCAP2, ARFGEF2, RAB39A, IL12B, CDON, TBC1D23, VCAM1, PSMA8, METTL2A, A1CF, GEMIN6,
SASS6, IL18R1, HAND1, DNAJA4, CDKN1A, ZNF451, METTL2B, CACNB4, SLC2A14, TRAM1, MED14, SLC30A9, KMT2E, ARMC1, NRBF2, GSKIP, EP400, NIBAN1, IPCEF1, FOXA2, PCDHB5, UGT1A8, UGT1A9, UGT1A4, UGT1A5,
UGT1A6, UGT1A7, UGT1A1, UGT1A3, CD209, ANKRD26, ARK2N, OSBPL1A, XPNPEP1, TIMCC, VPS4B, ZRANB1, ISCA1, PRKAG2, PCDHB13, CXorf38, ZIC5, RERG, PRR15, PABPC5, CEP57L1, PGRMC2, THSD7A, IQGAP2, FRMD4A,
FRMD4B, KCND2, UGT1A10, SLC2A3, FMOD, PHF12, GRAMD2A, FBXL14, SKA2, ABI1, TRIM5, FAT3, CTSV, POGZ, NR5A2, CRNKL1, HACE1, TRAK1, ZYG11A, PTPN22, FGFR1OP2, TCTN3, CFAP206, TUBB, ODF2L,
RAP1A, PWWP2A, HS3ST3A1, ANGEL2, TRIM22, ECM2, FUT9, QSER1, NFAT5, ZNF829, KCNK13, SCLT1, DDX52, SPIN4, LPL, SNX16, NRG1, ACADM, ALDH1A1, TMEM184C, CENPK, ANKRD44, FNBP1L, DCLRE1B, POFUT3,
RETREG1, MUC20, TMEM127, CAAP1, KRTAP4-11, ATP1B1, DRAM1, PJA2, TPST2, MITF, SLU7, RAB10, NDST3, HRH4, KHDRBS3, CCDC144A, PPP2R5C, CAPN14, MBD1, CLDN1, HPRT1, SACS, IL27RA, SCN7A, IFNL2,
SLC12A8, STK26, TATDN3, ATP2B2, CSTF2T, GTF2E1, POP1, TRMT13, KL, CLEC6A, CCN1, ARMC3, TMEM260, SNAPIN
